Transcription factor: KLF11 (KLF transcription factor 11)
Species: Homo sapiens
Database: ChEA3 tissue library, adipose
Content: genes co-expressed with the factor in samples of this tissue

Co-expressed genes (300):
CRY2, PALMD, EIF4E3, STAT5B, ADGRL4, ENPP4, SH3BGRL2, SORBS1, ABLIM1, MYCT1, HLA-E, DDHD2, ADGRF5, SNX1, AGO4, EFCAB14, GPR160, MTURN, S1PR1, CYYR1, CD300LG, CALM1, PARM1, CAT, EZH1,
GIMAP6, EPAS1, ARHGEF7, SELENOP, NR1D2, FAM107B, POLI, ITIH5, N4BP2L1, KAT2B, ANKRD29, SV2B, CREBL2, AIF1L, MTMR12, A2M, SHE, SUN1, EMCN, DSG2, CD36, CD46, ADAM22, LRCH1, SPARCL1,
NHLRC3, FOXJ3, PHF10, RASSF3, EPB41L2, C1orf115, FLI1, PECAM1, CEP68, STX7, RHOQ, CHRDL1, PCDHB4, CSDE1, RNF38, ZMAT1, GIMAP8, TXNIP, TEK, MT-CO1, PIK3CB, ZBTB14, MT-ND1, LPAR6, CCDC85A,
CBX7, CLIC2, OGA, UBA2, RNF180, DENND11, NEK3, MTUS1, DSC2, DYNC1LI2, ANKRD40, PRKCH, CD34, MFNG, ARHGEF6, MARK1, ECM2, TM4SF18, NTRK2, ATG14, CCDC50, CNTNAP3B, KLF8, PTGER3, FHL1,
CD93, CYP26B1, PCMTD1, AQP7, CERT1, ITGA1, GHR, GATAD1, F11R, BNIP2, ERG, SESTD1, SAP30L, SLC60A1, LPGAT1, H2AZ2, LRRC8C, RABL3, PPM1A, AFDN, PCMTD2, LGALS8, USPL1, RIMKLB, FAM124B,
TMEM50B, DIPK2B, ANKRD10, FOXO4, FLT1, TMEM150C, SERINC1, C6orf141, CPED1, DDX42, MMRN2, TBC1D15, ZNF33A, PLEKHH2, WWP1, PLEKHF2, PTPRB, RNF19A, HNMT, GPC3, MEOX2, FBXO3, MYZAP, HBP1, RCOR3,
SUCNR1, PGM5, GPRASP1, ANXA1, EDA, USP4, FGD5, MT-ND4, ALDH2, TEF, RRN3P1, JAM2, ETV3, LRRC70, TMEM37, LDB2, ZDHHC17, DPY19L2, ZNF704, MAN2A2, F8, P2RY14, CAV1, KLHL3, TSPAN12,
MFSD6, BTNL9, BHLHE41, MT-ND2, LMBRD1, LUC7L2, KLF3, DDX17, NDRG2, GNAI1, BCL2, IKBKB, MCAM, ZNF204P, WSB1, PLSCR4, ELAPOR2, CTD-2224J9.8, ZMYND11, SETD3, EOGT, PRKAR2B, COL25A1, AC013461.1, ARHGAP42,
ITGB1BP1, FREM1, GOLGA8N, TLR5, GIMAP5, KMT5B, ZNF224, ARGLU1, CYP4X1, RGS22, CEBPG, GNAL, YAP1, MGAT4A, YPEL2, CDH5, HSD17B13, TACC1, ASPH, THAP12, ZNF662, CRTAP, CTNND1, TCF4, AC006978.6,
FGL2, ARPIN, AC069282.6, ZNF25, RRAGD, TGFBR2, EEF2K, GOLGA8J, FCHO2, CD164, BHMT2, FRMD3, RBM26, CHMP3, HLA-DOA, RCSD1, TMEM273, LIMCH1, PREX2, GNG2, ETS1, CEP57, IRAG2, PER3, ERAP1,
CCDC82, SKAP2, REV1, KL, NLRP1, VLDLR, HMGB1, KDR, ABCA5, SRSF11, SLC25A27, CAPN11, ARHGAP19, ST8SIA4, IGIP, CARD8, CDS2, NKTR, MYO5C, ITSN2, GPRC5B, DNAAF9, GSAP, VWA5A, GIPC2,
NR2C1, GABPA, AMY2B, TENT2, TENM1, PELI2, BICRAL, NOSTRIN, DPP8, EPB41L4B, MT-ND5, FYRD1, ZNF326, NAB1, GCLC, RNF146, LAMA3, YTHDC1, ZNF700, SENP7, KCTD12, LVRN, ITM2A, LNX1, ST6GAL1
